# Early T cell progenitor (ETP), Thymus

Organism: Mus musculus
Source: CellMarker 2.0
Tissue: Thymus
Condition: normal

Marker genes (3):
- Cd5 (CD5 antigen): experiment (PMID 33449155)
- Cd38 (CD38 antigen): experiment (PMID 33449155)
- Cd7 (CD7 antigen): experiment (PMID 33449155)

Papers: Leaving no one behind: tracing every human thymocyte by single-cell RNA-sequencing. Seminars in immunopathology 2021 (PMID 33449155)
